Organism: Homo sapiens
Source: ChEA3 tissue library, brain
Content: genes co-expressed with the factor in samples of this tissue

Co-expressed genes (300):
XKR7, CELSR3, PCBP4, L1CAM, TUBB3, MDGA1, SHF, FSCN1, TMEM132A, GPRIN3, FASN, IGFBPL1, PKDCC, INA, TP53I11, FBXL19, MICAL1, CIC, EEF2, ACAP3, CELF3, CACNA1H, PTPRS, BAG6, GRAMD1A,
DBN1, RP11-77B22.1, AL034550.1, HAUS4P1, MYT1, SAMD14, RALGDS, NRXN2, APC2, KCNQ2, PRRC2A, STMN3, SBF1, GNB1, CHST8, PHOX2B, DAB2IP, AVPR2, EBF3, GPC2, IGLON5, SEZ6L2, MTCL2, SEMA6C, SREBF2,
HDAC5, SPTBN2, TSPAN9, NTRK1, MAZ, GPR142, TLCD3B, NISCH, CAMSAP3, MMP24, FAM171A2, PLD3, GNAS, FIGNL2, DUSP8, NYAP1, PPP2R5B, CTIF, SCRT1, HNRNPK, CNTFR, ULK1, OBSCN, TSSK5P, WNK2,
EFNA2, NSG1, SNN, C14orf132, TRIM28, AFAP1, GAA, PPFIA3, PRR12, RIMS4, UTS2R, GPRIN1, FAM131B, PLXNA1, TMEM132E, CACNA2D2, ABCA3, GDI1, CARMIL3, DPYSL4, CRMP1, CADM3, SSBP3, NXPH4, SEMA6B,
KIF26A, UBA1, GPSM1, PLPPR3, ATN1, H4C13, SYT4, FADS2, PKD1P1, USP19, PKD1, ZC3H7B, B4GALNT4, SH3BP5L, ARHGAP33, CERK, DOC2B, LMTK3, TUBB2B, ARHGEF2, GRM4, EVL, KLC2, JAG2, CLSTN3,
CXXC5, PRR36, TSC2, CEP170B, NEURL4, PIP5K1C, DYNLL2, NEFL, PLCH2, MAST1, NLGN2, HK1, MYO18A, BASP1, MANEAL, INPP5J, IL20RA, HNRNPL, SNRNP70, ATP1A3, CDH24, MPRIP, PTPRU, SLC9A3, PODXL2,
TMEM151B, TLR9, SBK1, ANAPC2, PLEKHG5, MAPK8IP3, GRK2, SKI, CDC42BPB, PKN1, BRSK1, AP2B1, PRRC2B, LDB1, TBC1D16, ONECUT2, GPR45, FAM219A, SHC2, PRRT2, CADM4, PRR35, ELAVL3, RAI1, ADAM11,
BRSK2, HTR3A, KDM5C, RP11-958N24.1, NECTIN1, SLC8A2, PPP1R9B, CTSG, MGRN1, USP20, CARM1, TNXB, CCDC85C, CACNG7, ORM2, KIF1A, TMEM63C, AGAP1, DLG4, MAB21L1, FBXO31, SEPTIN9, MAPT, CDK16, FZR1,
NEUROD4, RUSC2, CIRBP, SRRM2, PITPNM1, ATXN2L, ADGRL1, CSDC2, RAB11B, GGT7, LRRC4B, ZCCHC12, RAPGEF1, NCAM1, DMPK, KIF21B, SPOCK2, MTSS2, SENP3, MGAT3, PDZD4, MCF2L, TAOK2, KCNC1, LHFPL4,
SCAF1, ZIC1, EXPH5, CBLN3, RP11-432M8.11, NHLH2, STRN4, AC139712.1, SEPTIN3, LENG8, USP5, IQSEC1, CBFA2T3, GPR162, CHGB, ILRUN, TLE5, KCNC3, BCR, ABCA7, GABRA6, LLGL1, RAB11FIP3, MAPK8IP2, CCNI,
USF2, MAPK11, AJM1, NGFR, TTYH3, TBKBP1, ARHGEF25, TRIM3, RUSC1, TRAF4, IRF2BP1, CYP26B1, MAFA, CTD-2343P13.1, MMP15, INTS1, TBC1D9, MEGF8, DPYSL3, MEGF6, CNOT12, TRIO, GRIK5, EVI5L, CHRD,
AKT1, PLCG1, KCNH2, U2AF2, REEP2, RTN2, CLIP2, ARHGEF10L, GMIP, CHRNB2, NCOR2, CRTC1, CNTN2, LHX1, STMN2, BAHCC1, ISY1-RAB43, HECTD4, KDM6B, ZMIZ1, UPF1, NUMA1, NXPH3, KRTAP5-2, DCHS1

Transcription factor: ZBTB46 (zinc finger and BTB domain containing 46)
